Organism: Mus musculus
Source: miEAA, miRTarBase mature

microRNAs (3):
- mmu-miR-758-3p
- mmu-miR-425-5p
- mmu-miR-26a-5p

microRNA set: Kcnh7
